Disease: ocular albinism with sensorineural deafness
Species: Homo sapiens
Database: Rat Genome Database disease ontology annotations
Description: An ocular albinism that is characterized by deafness and vestibular dysfunction and has material basis in digenic inheritance of a mutation in the transcription factor gene MITF on chromosome 3p13 and in the tyrosinase TYR gene on chromosome 11q14.3 that MITF regulates.
Identifier: DOID:0090100
Synonyms: autosomal recessive Waardenburg syndrome type 2, with ocular albinism; autosomal recessive Waardenburg syndrome type II, with ocular albinism; deafness and ocular albinism; digenic Waardenburg syndrome/albinism; digenic Waardenburg syndrome/ocular albinism; digenic Waardenburg syndrome type 2A with ocular albinism
Parent terms: is a ocular albinism 1; is a autosomal dominant disease; is a digenic disease; is a sensorineural hearing loss
Evidence codes: ISS sequence or structural similarity

Genes annotated directly (1):
- MITF (melanocyte inducing transcription factor): ISS from MouseDO
